platelet degranulation
Homo sapiens, miEAA, miRPathDB GO Biological process mature

microRNAs (6):
- hsa-miR-1-3p
- hsa-miR-200a-3p
- hsa-miR-29a-3p
- hsa-miR-29b-3p
- hsa-miR-3191-5p
- hsa-miR-378a-3p
